Organism: Homo sapiens
Source: miEAA, NPInter mature

microRNAs (1):
- hsa-miR-503-3p

microRNA set: DCLRE1A
